# histone H3K36 demethylase activity

Organism: Homo sapiens
Source: Harmonizome dataset GO Molecular Function Annotations 2023
Set type: molecular function
Association: gene-molecular function associations from curated gene annotations
Measurement: association by literature curation

Catalysis of the reaction: histone H3 N6-methyl-L-lysine (position 36) + alpha-ketoglutarate + O2 = succinate + CO2 + formaldehyde + lysine. This reaction is the removal of a methyl group from lysine at position 36 of the histone H3 protein. (Gene Ontology, GO_0051864)

Genes (10):
RIOX2 RIOX1 KDM2B KDM4A KDM4B KDM7A KDM2A KDM8 PHF8 KDM4C

Link: http://amigo.geneontology.org/amigo/term/GO:0051864
